Relations of Homo sapiens MFSD10 in curated interaction databases, through Pathway Commons

MFSD10 interacts with CBX5 (IntAct) [PMID 32814053]; CDC5L (BioGRID) [PMID 17332742]; CLK1 (BioGRID) [PMID 26167880]; CRK (HPRD) [PMID 1379745]; CYP2C18 (BioGRID) [PMID 33961781]; ESR2 (BioGRID) [PMID 29509190]; F2RL1 (IntAct/BioGRID) [PMID 28298427]; HCK (HPRD) [PMID 12029088]; KLK6 (IntAct) [PMID 32814053]; METTL16 (BioGRID) [PMID 28525753]; NPSR1 (IntAct/BioGRID) [PMID 28298427]; OTULINL (BioGRID) [PMID 31056421]; PDE2A (BioGRID) [PMID 33087821]; PECAM1 (IntAct) [PMID 32814053]; PLD3 (BioGRID) [PMID 35007762]; RAC1 (HPRD) [PMID 10508610]; RBM22 (BioGRID) [PMID 22246180]; RHOA (BioGRID/HPRD) [PMID 9548756, 31871319]; RIGI (BioGRID) [PMID 32513696]; RNF4 (BioGRID) [PMID 29180619]; RPN1 (BioGRID) [PMID 34079125]; SND1 (BioGRID) [PMID 17632523]; SRC (HPRD) [PMID 1379745]; SRPK2 (BioGRID) [PMID 26167880]; SYNJ1 (HPRD) [PMID 10764144].
MFSD10 interacts with TCTN2 (IntAct/BioGRID) [PMID 26638075]; TCTN3 (IntAct/BioGRID) [PMID 26638075]; TGFBR2 (IntAct) [PMID 32814053]; TMEM63A (IntAct/BioGRID) [PMID 28514442, 33961781]; TRIM67 (BioGRID) [PMID 36215168]; USB1 (BioGRID) [PMID 23022480]; ZMYND11 (BioGRID) [PMID 25263594].